Organism: Xenopus laevis
Source: Gene Ontology annotations
Aspect: molecular function
Evidence codes: IEA electronic annotation

Genes annotated directly (1):
- agmo.L: enables, IEA

GO term: glyceryl-ether monooxygenase activity
Catalysis of the reaction: 1-alkyl-sn-glycerol + O2 + (tetrahydrobiopterin/tetrahydropteridine) = 1-hydroxyalkyl-sn-glycerol + H2O + (dihydrobiopterin/dihydropteridine).
Identifier: GO:0050479
Parent terms: is a oxidoreductase activity, acting on paired donors, with incorporation or reduction of molecular oxygen, reduced pteridine as one donor, and incorporation of one atom of oxygen
